Organism: Canis lupus familiaris
Source: Gene Ontology annotations
Aspect: biological process
Evidence codes: IEA electronic annotation

Genes annotated directly: involved in, IEA (14):
ADAM10, ATF2, CHD7, CHRD, CUL4A, FOXF1, HDAC3, HINFP, IFITM5, SRF, TAF10, VPS54, ZFP3, ZNF404

Further genes annotated to more specific terms (18):
CNOT1, ZP3, E2F8, FURIN, SOX15, PLK4, ZPR1, E2F7, HAND1, PDGFB, HOPX, BMP7, HEY2, CNOT3, GCM1, TFAP2C, TFEB, HORMAD1

GO term: in utero embryonic development
The process whose specific outcome is the progression of the embryo in the uterus over time, from formation of the zygote in the oviduct, to birth. An example of this process is found in Mus musculus.
Identifier: GO:0001701
Parent terms: is a chordate embryonic development
Child terms with annotated genes: blastocyst development (9); embryonic placenta development (10)
